# PGM1-CDG

Organism: Homo sapiens
Source: Orphanet rare diseases and associated genes

A rare, genetic, congenital disorder of glycosylation and glycogen storage disease characterized by a wide range of clinical manifestations, most commonly presenting with bifid uvula with or without cleft palate at birth, associated with growth delay, hepatopathy with elevated aminotransferase serum levels, myopathy (including exercise-related fatigue, exercise intolerance, muscle weakness), intermittent hypoglycemia, and dilated cardiomyopathy and/or cardiac arrest, due to decreased phosphoglucomutase 1 enzyme activity. Less common manifestations include malignant hyperthermia, rhabdomyolysis, and hypogonadotropic hypogonadism with delayed puberty.

Associated genes (1):
- PGM1 (phosphoglucomutase 1): disease-causing germline mutation(s), PMID:22492991 PMID:24499211 PMID:19625727

Identifier: ORPHA:319646
Parent terms: is a Congenital disorder of glycosylation with dilated cardiomyopathy; is a Disorder of protein N-glycosylation; is a Glycogen storage disease; is a Congenital disorder of glycosylation with hepatic involvement
